Organism: Homo sapiens
Source: Probes & Drugs

Targets (5):
- PPM1A (protein phosphatase, Mg2+/Mn2+ dependent 1A): biochemical pActivity 4.5
- DUSP3 (dual specificity phosphatase 3): biochemical pActivity 4.3
- PTPN22 (protein tyrosine phosphatase non-receptor type 22): biochemical pActivity 4.86
- PTPN9 (protein tyrosine phosphatase non-receptor type 9): biochemical pActivity 4.43
- PTPN5 (protein tyrosine phosphatase non-receptor type 5): biochemical pActivity 4.02

Compound: PTP1B-IN-14
